Gene class: Lung - Fibroblasts_1 (cell type enriched in tissue)
Species: Homo sapiens
Database: Human Protein Atlas

Genes (101):
A2M, ADGRB3, ANGPT1, ANO1, AOC3, ARHGAP20, ARNT, BAMBI, BMP5, CAB39L, CAMK2N1, CASP12, CCBE1, CCNI, CDH11, CDH13, CDO1, CHRDL1, CNKSR2, CNRIP1, COL13A1, DDR2, DENND11, DIAPH2, DKK3,
DST, ELMO1, EXOC6B, FGF10, FGFR4, FMO2, FMO3, FOLH1, FYCO1, FZD1, GNAI1, GPC3, GPSM1, GRIA1, GRIK4, HDAC5, HOXB5, HOXB6, IRS1, KCNH2, KIAA1328, LAMA4, LNP1, LTBP4, MAL,
MAML2, MAOB, MCOLN3, MFAP4, MYH10, NBL1, NR2F1, NR2F2, OLFML3, PARD3B, PCDHB9, PCDHGA12, PCDHGA2, PCDHGA3, PCDHGA4, PCDHGA5, PCDHGA7, PCDHGB2, PCDHGC3, PGAP1, PGR, PLEKHH2, PLXDC2, PMP22, PXK,
RARRES2, RBMS3, RECK, RERG, ROBO2, RSPO2, SERPING1, SETBP1, SGCG, SLIT2, SLIT3, SNCA, SPRY1, SPX, ST6GALNAC6, SVEP1, TBC1D2B, TCAF1, TCAF2, TCF21, TIMP2, TNXB, VEGFD, VGLL4, VSTM4,
VWA5B1
